# inorganic cation import across plasma membrane

Organism: Gallus gallus
Source: Gene Ontology annotations
Aspect: biological process
Evidence codes: IBA biological aspect of ancestor; IEA electronic annotation

The directed movement of inorganic cations from outside of a cell, across the plasma membrane and into the cytosol.

Genes annotated directly (4):
- A0A8V0YQG7: involved in, IBA
- A0A8V0YXB0: involved in, IEA
- FAM155B (family with sequence similarity 155 member B): involved in, IBA
- SLC12A2 (solute carrier family 12 member 2): involved in, IEA

Further genes annotated to more specific terms (63):
ATP12A ATP1A1 ATP1A2 ATP1A3 ATP1B1 ATP1B3 CACNA1C CACNA1D CACNA1E CACNA1H CACNA1I HCN2 HCN4 KCNE2 KCNH2 KCNJ1 KCNJ11 KCNJ12 KCNJ13 KCNJ16 KCNJ2 KCNJ3 KCNJ4 KCNJ5 KCNJ8
KCNK9 KCNQ1 LOC422276 LOC428244 LOC429785 SCN5A SCNN1A SCNN1B SCNN1D SCNN1G SLC12A7 SLC24A1 SLC24A2 SLC24A4 SLC39A10 SLC39A11 SLC39A12 SLC39A3 SLC39A5 SLC39A6 SLC39A8 SLC5A1 SLC5A6 SLC6A1 SLC9A2
SLC9A3 SLC9A4 SLC9A5 SLC9A6 SLC9A7 SLC9A9 TRPM1 TRPM2 TRPV1 TRPV2 TRPV3 TRPV4 TRPV6

Identifier: GO:0098659
Synonyms: inorganic cation import into cell
Parent terms: is a inorganic ion import across plasma membrane
Child terms with annotated genes: zinc ion import across plasma membrane (7); calcium ion import across plasma membrane (15); iron ion import across plasma membrane (1); sodium ion import across plasma membrane (18); potassium ion import across plasma membrane (25)
